Structure: dFB neuron of the dopaminergic PPL1 cluster
Species: Drosophila melanogaster
Database: Alliance of Genome Resources curated wild-type expression
Description: Adult neuron of the dopaminergic PPL1 cluster, whose main projection terminates in the dorsal fan-shaped body with a large-field arborization pattern consisting of mainly presynaptic terminals (Liu et al., 2012; Hulse et al., 2021). It receives input in the superior protocerebrum (Hulse et al., 2021). There are three of these cells per hemisphere, each arborizing in a different layer (Hulse et al., 2021). These cells promote wakefulness (Liu et al., 2012).
Identifier: FBbt:00110322
Synonyms: PPL1-dFB
Parent terms: is a adult dorsal fan-shaped body tangential neuron; is a dopaminergic PPL1 neuron
Child terms with annotated genes: dopaminergic PPL1 fan-shaped body layer 5 neuron (1); dopaminergic PPL1 fan-shaped body layer 6 neuron (2); dopaminergic PPL1 fan-shaped body layer 7 neuron (1)

Genes expressed here (1):
- ple (pale): (adult stage, in situ reporter) PMID:23022067

Further genes annotated to more specific terms (1):
- AstA-R1 (Allatostatin A receptor 1)
